# congenital disorder of glycosylation Iq

Organism: Mus musculus
Source: Alliance of Genome Resources disease annotations
Evidence codes: IEA electronic annotation

A congenital disorder of glycosylation I that is characterized by a highly variable phenotype typically presenting with severe visual impairment, variable ocular anomalies (such as optic nerve hypoplasia/atrophy, iris and optic nerve coloboma, congenital cataract, glaucoma), intellectual disability, cerebellar abnormalities, nystagmus, hypotonia, ataxia, and/or ichthyosiform skin lesions and has material basis in homozygous or compound heterozygous mutation in the SRD5A3 gene on chromosome 4q12.

Associated genes (1):
- Srd5a3 (steroid 5 alpha-reductase 3): implicated via orthology, IEA based on SRD5A3 (Hsa)

Identifier: DOID:0080568
Synonyms: CDG1Q; CDG Iq; CDGIq; COLOBOMA, OCULAR, WITH ICHTHYOSIS, BRAIN MALFORMATIONS, AND ENDOCRINE ABNORMALITIES; congenital disorder of glycosylation 1q; Congenital Disorder of Glycosylation Type 1Q
Parent terms: is a congenital disorder of glycosylation type I; is a autosomal recessive disease
